Organism: Homo sapiens
Source: Harmonizome dataset Reactome Pathways 2024
Set type: pathway
Association: protein-pathway associations from curated pathways
Measurement: association by literature curation

Genes (18):
POLR1D, POLR2K, POLR2H, POLR2L, POLR3E, POLR2E, POLR3B, POLR3C, POLR3GL, POLR2F, POLR3H, POLR3A, POLR1C, POLR3F, POLR3K, CRCP, POLR3D, POLR3G

Gene set: RNA Polymerase III Chain Elongation
Link: https://reactome.org/PathwayBrowser/#/R-HSA-73780
